# regulation of glucosylceramide biosynthetic process

Organism: Homo sapiens
Source: Gene Ontology annotations
Aspect: biological process
Evidence codes: EXP inferred from experiment; IDA direct assay

Any process that modulates the frequency, rate or extent of the chemical reactions and pathways resulting in the formation of glucosylceramide.

Genes annotated directly (2):
- GLTP (glycolipid transfer protein): involved in, IDA PMID:17980653
- SGMS1 (sphingomyelin synthase 1): involved in, EXP PMID:30242129

Further genes annotated to more specific terms (1):
- PRKAA1 (protein kinase AMP-activated catalytic subunit alpha 1)

Identifier: GO:0046317
Synonyms: regulation of glucosylceramide anabolism; regulation of glucosylceramide biosynthesis; regulation of glucosylceramide formation; regulation of glucosylceramide synthesis
Parent terms: is a regulation of ceramide biosynthetic process
Regulates: regulates glucosylceramide biosynthetic process
Child terms with annotated genes: negative regulation of glucosylceramide biosynthetic process (1)
